# Tgfb1 (transforming growth factor, beta 1)

Organism: Mus musculus
Source: TFLink, small- and large-scale evidence

Targets (5):
- Tbx21 (T-box 21)
- Mycn (Mycn proto-oncogene, bHLH transcription factor)
- Col1a2 (collagen, type I, alpha 2)
- Foxp3 (forkhead box P3)
- Klf6 (Kruppel-like transcription factor 6)
